Transcription factor: SATB2 (SATB homeobox 2)
Species: Homo sapiens
Database: ChEA3 tissue library, fibroblast
Content: genes co-expressed with the factor in samples of this tissue

Co-expressed genes (300):
ZFR2, TSPAN10, CCL16, YEATS2, NCKAP1L, GTF2IRD2, TTI2, XYLT2, SHF, H2BC3, LAIR1, EFCAB12, MARCKSL1P2, ANKRD30B, ZNF781, AC098614.2, SLC24A4, RTCA, ODAD1, ZNF3, H4C1, ARGFXP1, MATCAP2, BLTP3A, DNAL1,
EPHA3, ANKRD62, ST8SIA1, U91328.2, TMEM120B, ZNF835, H4C13, CD6, GSTO2, E2F3P2, SULT1C2, GPR137C, H2AC7, ADPRHL1, DACT3, ACSF2, NPHP1, HS3ST2, MICA, KCNMB4, H2AC12, AC004386.4, LNX2, ATG16L2, PGPEP1,
ETV3, PCDHGB8P, RP11-333E13.4, TEDDM1, S1PR3, MIR9-1HG, OPRK1, OSBPL10, OR51E2, ADRB1, MARK3P3, GPR4, SLC28A2, TRBJ2-2, DPP9, TMEM107, LILRA5, VPS26AP1, NUGGC, PTCH2, H2AC15, TRBJ2-1, HNF1B, ZNF277, ADGRF1,
ISCA1, RAB37, TBR1, KLHL2, DDX25, PPIAL4G, SLC16A10, SIAE, CDC5L, ADAMTS18, SLC5A5, RP1-62D2.4, DDX19A, FOXR2, VPS50, H4C16, CCDC24, H2AC2P, LGR6, ZNF623, WDR31, HIGD1AP9, H4C2, FAM110D, AC111200.2,
ZNF638, NOVA1, MOBP, RIPPLY3, PSD4, ICA1L, CLDN20, MSX1, PPIE, ATP5PD, TLCD2, KIAA0586, ARGFX, LASP1NB, NPAP1P3, VPS53, BRIX1, TUBD1, NOX5, SCLY, ZSCAN5A, TRMT9B, CCNT2P1, H4C9, FOXB1,
AC018892.3, MAP3K11, ZGLP1, DAND5, RND1, BTF3P6, ZNF556, H2BC11, ZNF382, HEMK1, H4C11, H4C8, C20orf144, KB-1980E6.2, TRBJ2-2P, NDRG3, SLC1A6, ADGRD2, DBP, H4C15, H4C5, RIMBP3B, H2AC4, KLRK1, AMT,
TAF1D, ZNF688, GRIA4, CHAF1B, AICDA, RP11-252A24.2, VTI1A, CRB1, H3C13, GCM1, H2BC17, AKIP1, SLC15A1, CCDC170, PLCD4, FKRP, CTD-2369P2.10, PEX26, SPIB, TNIP3, PAX6, ZNF500, RP1-296G17.3, ATP8A2, NDUFB1,
MAPKBP1, AC008686.1, ALDH8A1, SGSM2, SLITRK2, TXK, ZBTB25, FUT2, INMT, AQR, GNPTAB, GPR157, ELAPOR1, TMPRSS11B, PTCH1, RP11-350G24.2, FBXO48, IFNL3P1, C5AR2, ACOXL, TMEM41A, SNRPGP8, GAN, NTNG2, FKBP9P1,
ERBB4, MRPS17P1, MPZL3, NPFFR1, MIGA1, HS3ST3B1, TCEANC, ZSCAN31, IL1RAPL1, EMCN, FABP5P12, RP11-229P13.2, STAR, RAB29, H4C6, ABC7-42418200C9.1, ZNF90P3, RP11-156J23.1, MAS1, TAF8, ELOA3BP, ERAP2, CTD-2062F14.2, RP11-628J14.1, TRIM64EP,
NGRN, ALG14, GLUD1P5, ZNF284, ZYG11B, OAZ3, SEC22A, OR52D1, DCAKD, AZU1, DOCK8, CPT2, NDUFS7, RPS6P21, LGI1, AC004980.10, ZNF383, ATP7A, ZBTB37, TDRD12, H2AC21, RP11-570L14.1, H2BC7, PRMT7, H2BC15,
KIF3B, ZNF285, SRGAP2B, POM121L9P, HINT3, RP11-483E23.2, TTLL9, OR4F28P, RP11-566K19.12, ARK2C, C6orf132, NFATC3, TAOK1, PLXDC1, H2BC10, DNAJB5P1, NOVA2, SLC25A48, PSPN, DAGLB, CCNDBP1, RP11-329N22.2, TMEM130, CTD-3020H12.3, H2AC8,
SHISA9, NPIPB9, GCLC, PGAM1P7, DNAI4, H3C12, AFMID, RP11-274J15.2, H2BC20P, MEIOC, CSKMT, YWHAEP7, RP4-675G8.3, FAR2P1, SAMD8, RP5-928E24.4, NEK4, PCDHGA8, RPL7L1, GDF11, PPP4R3B, CELF5, PHKA1, ELOA3P, ASGR1
